Organism: Rattus norvegicus
Source: Gene Ontology annotations
Aspect: molecular function
Evidence codes: IEA electronic annotation; ISO sequence orthology

Genes annotated directly (1):
- Aox1: enables, IEA; ISO

GO term: aryl-aldehyde oxidase activity
Catalysis of the reaction: an aromatic aldehyde + O2 + H2O = an aromatic carboxylate + H2O2 + H+.
Identifier: GO:0018488
Parent terms: is a aldehyde oxidase activity
